ASGR2
Homo sapiens, miEAA, miRTarBase mature

microRNAs (48):
hsa-miR-451b, hsa-miR-346, hsa-miR-92b-3p, hsa-miR-4468, hsa-miR-4446-3p, hsa-miR-6769a-3p, hsa-miR-4692, hsa-miR-527, hsa-miR-4673, hsa-miR-1276, hsa-miR-1910-3p, hsa-miR-424-5p, hsa-miR-6838-5p, hsa-miR-632, hsa-miR-497-5p, hsa-miR-767-3p, hsa-miR-5586-3p, hsa-miR-548aw, hsa-miR-3197, hsa-miR-4288, hsa-miR-6511a-5p, hsa-miR-3133, hsa-miR-4645-5p, hsa-miR-367-3p, hsa-miR-6847-5p,
hsa-miR-7974, hsa-miR-195-5p, hsa-miR-4741, hsa-miR-4677-3p, hsa-miR-32-5p, hsa-miR-15a-5p, hsa-miR-2467-3p, hsa-miR-5695, hsa-miR-4514, hsa-miR-4695-5p, hsa-miR-3120-5p, hsa-miR-363-3p, hsa-miR-6828-3p, hsa-miR-137-3p, hsa-miR-25-3p, hsa-miR-4721, hsa-miR-15b-5p, hsa-miR-518a-5p, hsa-miR-1294, hsa-miR-4675, hsa-miR-4316, hsa-miR-16-5p, hsa-miR-92a-3p
